Compound: HYDROCORTISONE PROBUTATE
Species: Homo sapiens
Database: Probes & Drugs

Targets (4):
- ANXA1 (annexin A1): agonist
- HSD11B2 (hydroxysteroid 11-beta dehydrogenase 2): inhibitor
- HSD3B1 (hydroxy-delta-5-steroid dehydrogenase, 3 beta- and steroid delta-isomerase 1): inhibitor
- NR3C1 (nuclear receptor subfamily 3 group C member 1): agonist; drug target
